Relations of Homo sapiens LRRK2 in curated interaction databases, through Pathway Commons (part 2 of 3)

LRRK2 interacts with H3C7 (BioGRID) [PMID 20876399]; H3C8 (BioGRID) [PMID 20876399]; H4C1 (IntAct) [PMID 31046837]; H4C11 (IntAct) [PMID 31046837]; H4C12 (IntAct) [PMID 31046837]; H4C13 (IntAct) [PMID 31046837]; H4C14 (IntAct) [PMID 31046837]; H4C15 (IntAct) [PMID 31046837]; H4C16 (IntAct) [PMID 31046837]; H4C2 (IntAct) [PMID 31046837]; H4C3 (IntAct) [PMID 31046837]; H4C4 (IntAct) [PMID 31046837]; H4C5 (IntAct) [PMID 31046837]; H4C6 (IntAct) [PMID 31046837]; H4C8 (IntAct) [PMID 31046837]; H4C9 (IntAct) [PMID 31046837]; HACD3 (IntAct) [PMID 24725412, 31046837]; HADH (IntAct) [PMID 31046837]; HADHA (IntAct) [PMID 31046837]; HADHB (IntAct) [PMID 31046837]; HAL (IntAct) [PMID 31046837]; HARS1 (IntAct/BioGRID) [PMID 31046837]; HAT1 (IntAct) [PMID 31046837]; HBB (IntAct) [PMID 24687852]; HBM (IntAct) [PMID 24687852].
LRRK2 interacts with HCFC1 (IntAct) [PMID 31046837]; HDAC1 (IntAct) [PMID 31046837]; HDAC2 (IntAct) [PMID 31046837]; HDAC6 (IntAct/BioGRID) [PMID 29519959]; HDGFL2 (IntAct/BioGRID) [PMID 31046837]; HDHD5 (IntAct) [PMID 31046837]; HDLBP (IntAct) [PMID 31046837]; HEATR3 (IntAct) [PMID 31046837]; HECTD1 (IntAct) [PMID 31046837]; HELLS (IntAct) [PMID 24725412, 31046837]; HERC2 (BioGRID) [PMID 26355680]; HIBCH (IntAct) [PMID 31046837]; HIC1 (IntAct) [PMID 31046837]; HIF1A (BioGRID) [PMID 26751287]; HINT1 (IntAct) [PMID 31046837]; HK1 (IntAct) [PMID 24725412, 31046837]; HK2 (IntAct) [PMID 31046837]; HM13 (IntAct) [PMID 31046837]; HMGCS1 (IntAct) [PMID 31046837]; HMGN2 (IntAct) [PMID 24947832]; HMMR (BioGRID) [PMID 19826009]; HNRNPA0 (IntAct) [PMID 31046837]; HNRNPA1 (IntAct) [PMID 31046837]; HNRNPA2B1 (IntAct) [PMID 31046837]; HNRNPA3 (IntAct) [PMID 31046837].
LRRK2 interacts with HNRNPAB (BioGRID) [PMID 31046837]; HNRNPD (IntAct) [PMID 31046837]; HNRNPF (IntAct) [PMID 31046837]; HNRNPH2 (IntAct) [PMID 31046837]; HNRNPH3 (IntAct) [PMID 24725412]; HNRNPK (IntAct) [PMID 31046837]; HNRNPL (IntAct) [PMID 31046837]; HNRNPR (IntAct) [PMID 24725412]; HNRNPU (IntAct) [PMID 31046837]; HOGA1 (IntAct) [PMID 24947832]; HP (IntAct) [PMID 31046837]; HPRT1 (IntAct/BioGRID) [PMID 31046837]; HPX (IntAct) [PMID 31046837]; HRNR (IntAct) [PMID 31046837]; HROB (IntAct/BioGRID) [PMID 26496610]; HSD17B10 (IntAct/BioGRID) [PMID 31046837]; HSD17B11 (IntAct) [PMID 31046837]; HSD17B4 (IntAct) [PMID 31046837]; HSDL2 (IntAct) [PMID 31046837]; HSP90AA1 (IntAct/BioGRID) [PMID 16321986, 17400507, 18367605, 19536328, 19826009, 20642453 and 7 more]; HSP90AB1 (IntAct/BioGRID) [PMID 17400507, 20642453, 23075850, 24947832, 31046837]; HSP90B1 (IntAct/BioGRID) [PMID 31046837]; HSPA1A (IntAct/BioGRID) [PMID 29519959, 31046837]; HSPA1B (IntAct/BioGRID) [PMID 29519959, 31046837]; HSPA4 (IntAct/BioGRID) [PMID 19826009, 31046837].
LRRK2 interacts with HSPA4L (IntAct) [PMID 31046837]; HSPA5 (IntAct/BioGRID) [PMID 31046837]; HSPA7 (BioGRID) [PMID 29519959, 31046837]; HSPA8 (IntAct/BioGRID) [PMID 17400507, 18367605, 19826009, 23455607, 24510904, 24947832 and 3 more]; HSPA9 (IntAct/BioGRID) [PMID 17400507, 31046837]; HSPB1 (IntAct/BioGRID) [PMID 24725412, 29519959, 31046837]; HSPBP1 (IntAct) [PMID 31046837]; HSPD1 (BioGRID) [PMID 17584768]; HSPH1 (IntAct/BioGRID) [PMID 29519959, 31046837]; HTATSF1 (IntAct/BioGRID) [PMID 31046837]; HTT (IntAct) [PMID 31046837]; HUWE1 (IntAct) [PMID 31046837]; HYOU1 (IntAct/BioGRID) [PMID 31046837]; IARS2 (IntAct) [PMID 31046837]; ICA1 (IntAct) [PMID 24687852]; IDE (IntAct) [PMID 31046837]; IDH2 (IntAct) [PMID 31046837]; IDH3A (IntAct) [PMID 31046837]; IDH3B (IntAct) [PMID 31046837]; IDH3G (IntAct) [PMID 31046837]; IDI1 (IntAct/BioGRID) [PMID 31046837]; IGF2BP1 (IntAct) [PMID 31046837]; IGF2BP2 (IntAct) [PMID 31046837]; IGF2BP3 (IntAct) [PMID 31046837]; IGHA1 (IntAct) [PMID 24725412].
LRRK2 interacts with IGKC (IntAct) [PMID 24725412]; ILF2 (IntAct) [PMID 31046837]; IMMT (IntAct) [PMID 31046837]; IMPDH2 (IntAct) [PMID 31046837]; IMPG1 (IntAct) [PMID 24687852]; INTS13 (IntAct) [PMID 31046837]; IPO11 (IntAct) [PMID 31046837]; IPO5 (IntAct) [PMID 24725412]; IPO7 (IntAct) [PMID 31046837]; IPO8 (IntAct) [PMID 31046837]; IPO9 (IntAct) [PMID 31046837]; IQGAP1 (IntAct/BioGRID) [PMID 21983832]; IQGAP3 (IntAct) [PMID 24725412]; IRAK1BP1 (IntAct) [PMID 24947832]; IRS1 (IntAct) [PMID 24947832]; IRS4 (IntAct) [PMID 31046837]; ITCH (BioGRID) [PMID 26508657]; ITGB3BP (IntAct/BioGRID) [PMID 29513927]; ITIH4 (IntAct) [PMID 31046837]; ITPA (IntAct) [PMID 31046837]; IVD (IntAct) [PMID 31046837]; JHY (IntAct/BioGRID) [PMID 29513927]; KARS1 (IntAct) [PMID 31046837]; KCTD12 (IntAct/BioGRID) [PMID 31046837]; KCTD18 (IntAct/BioGRID) [PMID 29513927].
LRRK2 interacts with KDELR1 (IntAct) [PMID 31046837]; KDM4D (IntAct/BioGRID) [PMID 29513927]; KHDRBS1 (IntAct) [PMID 31046837]; KHSRP (IntAct) [PMID 24725412, 31046837]; KIF11 (IntAct) [PMID 24687852]; KIF21A (IntAct) [PMID 31046837]; KIF2A (IntAct) [PMID 24725412, 31046837]; KIF2C (IntAct) [PMID 31046837]; KIF4A (IntAct) [PMID 31046837]; KIFBP (IntAct) [PMID 31046837]; KLC2 (IntAct/BioGRID) [PMID 29513927]; KNTC1 (IntAct) [PMID 31046837]; KPLCE (IntAct) [PMID 31046837]; KPNA2 (IntAct) [PMID 24687852]; KPNA3 (IntAct) [PMID 31046837]; KPNA4 (IntAct) [PMID 31046837]; KPNB1 (IntAct) [PMID 24725412, 31046837]; KPRP (IntAct) [PMID 31046837]; KRT10 (IntAct) [PMID 31046837]; KRT14 (IntAct) [PMID 31046837]; KRT16 (IntAct) [PMID 31046837]; KRT17 (IntAct) [PMID 31046837]; KRT2 (IntAct) [PMID 31046837]; KRT23 (IntAct/BioGRID) [PMID 31046837]; KRT5 (IntAct) [PMID 31046837].
LRRK2 interacts with KRT6A (IntAct) [PMID 31046837]; KRT6B (IntAct) [PMID 31046837]; KRT73 (IntAct) [PMID 31046837]; KRT77 (IntAct) [PMID 31046837]; KRT78 (IntAct) [PMID 31046837]; KRT8 (IntAct) [PMID 31046837]; KRT80 (IntAct) [PMID 31046837]; KRT9 (IntAct) [PMID 31046837]; KTN1 (IntAct) [PMID 31046837]; L3MBTL3 (BioGRID) [PMID 19001729]; LAMP2 (IntAct) [PMID 23455607]; LANCL2 (IntAct) [PMID 31046837]; LARP1 (IntAct) [PMID 31046837]; LARP4 (IntAct/BioGRID) [PMID 29513927, 31046837]; LARP7 (IntAct/BioGRID) [PMID 29513927, 31046837]; LARS2 (IntAct) [PMID 31046837]; LAS1L (IntAct) [PMID 24725412, 31046837]; LATS1 (IntAct/BioGRID) [PMID 29513927]; LBR (IntAct) [PMID 24725412]; LDHA (IntAct) [PMID 24725412, 31046837]; LDHAL6A (IntAct) [PMID 24725412]; LDHB (IntAct) [PMID 24725412, 31046837]; LETM1 (IntAct) [PMID 31046837]; LGALS8 (IntAct/BioGRID) [PMID 24510904, 29513927]; LIG1 (IntAct) [PMID 24687852].
LRRK2 interacts with LIG3 (IntAct) [PMID 31046837]; LIMA1 (BioGRID) [PMID 20876399]; LIMS2 (IntAct) [PMID 24947832]; LINC01139 (BioGRID) [PMID 26751287]; LMAN1 (IntAct) [PMID 31046837]; LMF2 (IntAct) [PMID 31046837]; LMNA (IntAct) [PMID 23075850]; LMNB1 (IntAct/BioGRID) [PMID 23075850, 31046837]; LMNB2 (IntAct) [PMID 23075850, 31046837]; LPCAT1 (IntAct) [PMID 31046837]; LRBA (IntAct) [PMID 31046837]; LRP6 (IntAct/BioGRID) [PMID 22899650, 27013965]; LRPPRC (IntAct) [PMID 31046837]; LRRC40 (IntAct) [PMID 31046837]; LRRC47 (IntAct) [PMID 24725412, 31046837]; LRRC59 (IntAct/BioGRID) [PMID 31046837]; LRRK1 (IntAct/BioGRID) [PMID 19712061, 20144646]; LRSAM1 (IntAct) [PMID 31046837]; LSM12 (IntAct) [PMID 31046837]; LTA4H (IntAct) [PMID 31046837]; LTV1 (IntAct) [PMID 31046837]; LUC7L2 (IntAct) [PMID 31046837]; LUC7L3 (IntAct) [PMID 31046837]; LYPLA2 (IntAct) [PMID 31046837]; LYPLAL1 (IntAct) [PMID 31046837].
LRRK2 interacts with LYZ (IntAct) [PMID 31046837]; MACROD1 (IntAct) [PMID 31046837]; MAD2L1 (IntAct) [PMID 31046837]; MAEA (IntAct) [PMID 31046837]; MAGED2 (IntAct) [PMID 24725412, 31046837]; MAGT1 (IntAct/BioGRID) [PMID 31046837]; MAIP1 (IntAct) [PMID 31046837]; MAP1B (BioGRID) [PMID 21159966]; MAP2K1 (IntAct) [PMID 31046837]; MAP2K2 (IntAct) [PMID 31046837]; MAP2K3 (IntAct/BioGRID) [PMID 19302196, 20067578, 20173330]; MAP2K4 (BioGRID) [PMID 19302196]; MAP2K6 (IntAct/BioGRID) [PMID 19302196, 20067578]; MAP2K7 (IntAct/BioGRID) [PMID 19302196, 20067578, 31046837]; MAP4 (IntAct/BioGRID) [PMID 31046837]; MAP4K4 (BioGRID) [PMID 31046837]; MAPK1 (IntAct/BioGRID) [PMID 31046837]; MAPK3 (IntAct/BioGRID) [PMID 31046837, 32707033]; MAPK8 (IntAct) [PMID 20173330]; MAPK8IP2 (IntAct) [PMID 20173330]; MAPRE1 (IntAct/BioGRID) [PMID 31046837]; MAPT (IntAct/BioGRID) [PMID 22303461, 24113872, 24165324, 26268594]; MARK1 (BioGRID) [PMID 25854701]; MARK2 (IntAct) [PMID 31046837]; MAT2A (IntAct) [PMID 31046837].
LRRK2 interacts with MAT2B (IntAct) [PMID 31046837]; MATK (IntAct/BioGRID) [PMID 24510904, 24947832]; MATR3 (IntAct) [PMID 23075850]; MAZ (IntAct) [PMID 31046837]; MBP (BioGRID) [PMID 16269541, 17260967, 17584768, 17706965, 19826009, 21806997]; MCCC2 (IntAct) [PMID 31046837]; MCM2 (IntAct) [PMID 31046837]; MCM3 (IntAct) [PMID 24725412]; MCM5 (IntAct) [PMID 31046837]; MCM6 (IntAct) [PMID 31046837]; MCM7 (IntAct) [PMID 31046837]; MCMBP (IntAct/BioGRID) [PMID 31046837]; MDH1 (IntAct/BioGRID) [PMID 31046837]; MDH2 (BioGRID) [PMID 31046837]; MDN1 (IntAct/BioGRID) [PMID 17400507, 31046837]; ME2 (IntAct) [PMID 31046837]; MEMO1 (IntAct) [PMID 31046837]; METAP1 (IntAct) [PMID 31046837]; METAP2 (IntAct) [PMID 31046837]; METTL13 (IntAct) [PMID 31046837]; METTL2B (IntAct) [PMID 31046837]; MFN1 (BioGRID) [PMID 24282027]; MFN2 (IntAct/BioGRID) [PMID 24282027]; MGST1 (IntAct) [PMID 31046837]; MICOS13 (IntAct) [PMID 31046837].
LRRK2 interacts with MID1 (IntAct) [PMID 31046837]; MID2 (BioGRID) [PMID 35266954]; MIF (IntAct/BioGRID) [PMID 31046837]; MIPEP (IntAct) [PMID 31046837]; MKI67 (IntAct) [PMID 23075850]; MKNK2 (IntAct) [PMID 24947832]; MLLT3 (IntAct/BioGRID) [PMID 24510904]; MMS19 (IntAct) [PMID 24725412, 31046837]; MMUT (IntAct) [PMID 31046837]; MOB1B (IntAct) [PMID 31046837]; MOGS (IntAct) [PMID 24725412, 31046837]; MOV10 (IntAct) [PMID 31046837]; MPC2 (BioGRID) [PMID 20876399]; MPRIP (BioGRID) [PMID 20876399]; MPST (BioGRID) [PMID 31046837]; MRGBP (IntAct/BioGRID) [PMID 24510904]; MRI1 (IntAct) [PMID 31046837]; MRNIP (IntAct) [PMID 24947832]; MRPL10 (IntAct) [PMID 31046837]; MRPL11 (BioGRID) [PMID 31046837]; MRPL13 (IntAct) [PMID 31046837]; MRPL14 (IntAct) [PMID 31046837]; MRPL16 (IntAct) [PMID 31046837]; MRPL19 (IntAct/BioGRID) [PMID 29513927, 31046837]; MRPL2 (IntAct/BioGRID) [PMID 31046837].
LRRK2 interacts with MRPL20 (IntAct) [PMID 31046837]; MRPL21 (IntAct) [PMID 31046837]; MRPL22 (IntAct) [PMID 31046837]; MRPL23 (IntAct) [PMID 31046837]; MRPL27 (IntAct) [PMID 31046837]; MRPL28 (IntAct/BioGRID) [PMID 29513927]; MRPL37 (IntAct) [PMID 31046837]; MRPL38 (IntAct) [PMID 31046837]; MRPL39 (IntAct/BioGRID) [PMID 31046837]; MRPL4 (IntAct) [PMID 31046837]; MRPL43 (IntAct) [PMID 31046837]; MRPL44 (IntAct) [PMID 31046837]; MRPL47 (IntAct) [PMID 31046837]; MRPL58 (IntAct) [PMID 31046837]; MRPL9 (IntAct) [PMID 31046837]; MRPS10 (IntAct) [PMID 31046837]; MRPS12 (IntAct) [PMID 31046837]; MRPS16 (IntAct) [PMID 31046837]; MRPS18A (IntAct) [PMID 31046837]; MRPS18B (IntAct) [PMID 31046837]; MRPS21 (IntAct) [PMID 31046837]; MRPS22 (IntAct) [PMID 31046837]; MRPS25 (IntAct) [PMID 31046837]; MRPS26 (IntAct) [PMID 31046837]; MRPS27 (IntAct) [PMID 31046837].
LRRK2 interacts with MRPS31 (IntAct) [PMID 31046837]; MRPS35 (IntAct) [PMID 31046837]; MRPS5 (IntAct) [PMID 31046837]; MRPS6 (IntAct) [PMID 31046837]; MRPS7 (IntAct) [PMID 31046837]; MRPS9 (IntAct) [PMID 31046837]; MRTO4 (IntAct) [PMID 31046837]; MSH2 (IntAct) [PMID 24725412, 31046837]; MSH5 (IntAct) [PMID 24725412]; MSH6 (IntAct) [PMID 31046837]; MSI1 (IntAct) [PMID 31046837]; MSN (IntAct/BioGRID) [PMID 20642453, 22363216, 22952686, 23241358, 24351927, 24695735 and 5 more]; MSTO1 (IntAct) [PMID 31046837]; MT-ATP6 (BioGRID) [PMID 31046837]; MTA1 (IntAct/BioGRID) [PMID 24510904]; MTA2 (IntAct) [PMID 31046837]; MTCH2 (IntAct) [PMID 31046837]; MTDH (IntAct) [PMID 31046837]; MTHFD1 (IntAct) [PMID 31046837]; MTHFD1L (IntAct) [PMID 31046837]; MTHFD2 (IntAct) [PMID 24725412, 31046837]; MTOR (IntAct) [PMID 31046837]; MTREX (IntAct) [PMID 31046837]; MTX3 (IntAct) [PMID 31046837]; MYBBP1A (IntAct) [PMID 31046837].
LRRK2 interacts with MYDGF (IntAct/BioGRID) [PMID 31046837]; MYH10 (IntAct) [PMID 31046837]; MYH14 (IntAct/BioGRID) [PMID 31046837]; MYH2 (IntAct) [PMID 31046837]; MYH9 (IntAct) [PMID 31046837]; MYL1 (IntAct) [PMID 24725412]; MYL12B (BioGRID) [PMID 20876399]; MYL6 (IntAct/BioGRID) [PMID 20876399, 24725412, 31046837]; MYL9 (IntAct/BioGRID) [PMID 20876399, 24510904]; MYO1B (IntAct/BioGRID) [PMID 20876399, 24725412, 31046837]; MYO1C (IntAct/BioGRID) [PMID 20876399, 24725412, 31046837]; MYO1D (IntAct/BioGRID) [PMID 20876399, 24725412]; MYO1F (BioGRID) [PMID 20876399]; MYO6 (IntAct) [PMID 31046837]; MYZAP (BioGRID) [PMID 29513927]; NAA10 (IntAct) [PMID 31046837]; NAA15 (IntAct) [PMID 31046837]; NAA50 (IntAct) [PMID 31046837]; NACA (IntAct/BioGRID) [PMID 31046837]; NAE1 (IntAct) [PMID 31046837]; NAF1 (IntAct) [PMID 31046837]; NAMPT (IntAct) [PMID 31046837]; NAP1L1 (IntAct) [PMID 31046837]; NAP1L4 (IntAct) [PMID 23075850]; NARS1 (IntAct) [PMID 31046837].
LRRK2 interacts with NASP (IntAct/BioGRID) [PMID 31046837]; NAT1 (IntAct) [PMID 24725412]; NAT10 (IntAct) [PMID 31046837]; NCAPD2 (IntAct) [PMID 31046837]; NCAPD3 (IntAct) [PMID 31046837]; NCAPG2 (IntAct) [PMID 31046837]; NCBP1 (IntAct) [PMID 31046837]; NCBP3 (IntAct/BioGRID) [PMID 29513927]; NCCRP1 (IntAct) [PMID 31046837]; NCKAP1 (IntAct) [PMID 31046837]; NCL (IntAct/BioGRID) [PMID 23075850, 24725412, 31046837]; NCLN (IntAct) [PMID 24725412, 31046837]; NDUFA10 (IntAct) [PMID 31046837]; NDUFA13 (IntAct) [PMID 31046837]; NDUFA4 (IntAct) [PMID 31046837]; NDUFA5 (IntAct) [PMID 31046837]; NDUFA6 (IntAct) [PMID 31046837]; NDUFA9 (IntAct) [PMID 31046837]; NDUFAF3 (IntAct/BioGRID) [PMID 31046837]; NDUFAF7 (IntAct/BioGRID) [PMID 24510904, 29513927]; NDUFB4 (IntAct) [PMID 24725412]; NDUFB9 (IntAct) [PMID 31046837]; NDUFS1 (IntAct) [PMID 31046837]; NDUFS2 (IntAct) [PMID 31046837]; NDUFS3 (IntAct) [PMID 31046837].
LRRK2 interacts with NDUFS7 (IntAct) [PMID 31046837]; NDUFS8 (IntAct) [PMID 31046837]; NDUFV1 (IntAct) [PMID 31046837]; NEDD4 (BioGRID) [PMID 35773961]; NEFL (IntAct) [PMID 31046837]; NEK1 (IntAct/BioGRID) [PMID 24510904, 24947832]; NEK4 (IntAct/BioGRID) [PMID 25798074]; NEK6 (IntAct) [PMID 31046837]; NELFB (IntAct) [PMID 31046837]; NELFCD (IntAct) [PMID 31046837]; NEMF (IntAct) [PMID 31046837]; NEURL4 (BioGRID) [PMID 26355680]; NFATC2 (IntAct/BioGRID) [PMID 21983832]; NHLRC2 (IntAct) [PMID 31046837]; NIBAN2 (IntAct) [PMID 31046837]; NIPSNAP1 (IntAct) [PMID 31046837]; NIPSNAP2 (IntAct) [PMID 31046837]; NKAP (IntAct) [PMID 31046837]; NKRF (IntAct) [PMID 24947832, 31046837]; NMD3 (IntAct) [PMID 31046837]; NME1 (IntAct/BioGRID) [PMID 31046837]; NME2 (BioGRID) [PMID 31046837]; NME4 (IntAct) [PMID 31046837]; NME7 (IntAct) [PMID 31046837]; NMT1 (IntAct) [PMID 31046837].
LRRK2 interacts with NNT (IntAct) [PMID 31046837]; NOC4L (IntAct) [PMID 31046837]; NOLC1 (IntAct) [PMID 31046837]; NOMO1 (IntAct) [PMID 31046837]; NOMO2 (IntAct) [PMID 24725412]; NONO (IntAct) [PMID 31046837]; NOP14 (IntAct) [PMID 31046837]; NOP58 (IntAct) [PMID 31046837]; NOSIP (IntAct) [PMID 31046837]; NPEPPS (IntAct) [PMID 31046837]; NPLOC4 (IntAct) [PMID 31046837]; NPM1 (IntAct) [PMID 23075850, 31046837]; NRDC (IntAct) [PMID 31046837]; NRON (BioGRID) [PMID 21983832]; NSDHL (IntAct) [PMID 31046837]; NSF (IntAct) [PMID 31046837]; NSL1 (IntAct/BioGRID) [PMID 24510904]; NSUN2 (IntAct) [PMID 31046837]; NT5DC1 (IntAct) [PMID 31046837]; NT5DC2 (IntAct) [PMID 31046837]; NTMT1 (IntAct) [PMID 31046837]; NTPCR (IntAct/BioGRID) [PMID 24725412, 31046837]; NUB1 (IntAct) [PMID 31046837]; NUDC (IntAct/BioGRID) [PMID 31046837]; NUDCD1 (IntAct) [PMID 31046837].
LRRK2 interacts with NUDT19 (IntAct) [PMID 31046837]; NUDT2 (IntAct) [PMID 31046837]; NUDT21 (IntAct) [PMID 31046837]; NUMA1 (IntAct) [PMID 23075850]; NUP107 (IntAct) [PMID 24725412, 31046837]; NUP133 (IntAct) [PMID 24725412, 24947832, 31046837]; NUP153 (IntAct) [PMID 23075850]; NUP155 (IntAct) [PMID 31046837]; NUP160 (IntAct) [PMID 24725412, 31046837]; NUP188 (IntAct) [PMID 31046837]; NUP205 (IntAct) [PMID 31046837]; NUP50 (IntAct) [PMID 23075850]; NUP62 (IntAct) [PMID 23075850]; NUP88 (IntAct) [PMID 31046837]; NUP93 (IntAct) [PMID 31046837]; NUP98 (IntAct) [PMID 31046837]; NUTF2 (IntAct) [PMID 31046837]; NXF1 (IntAct) [PMID 31046837]; NXN (IntAct) [PMID 31046837]; OAT (IntAct) [PMID 31046837]; OBI1 (IntAct) [PMID 24947832]; OCRL (IntAct) [PMID 31046837]; OGA (IntAct) [PMID 31046837]; OGDH (IntAct) [PMID 31046837]; OGT (IntAct) [PMID 31046837].
LRRK2 interacts with OLA1 (IntAct/BioGRID) [PMID 31046837]; OPA1 (IntAct/BioGRID) [PMID 24282027, 31046837]; ORC3 (IntAct) [PMID 31046837]; OSBP (IntAct) [PMID 31046837]; OSTC (IntAct) [PMID 31046837]; OTUB2 (IntAct) [PMID 31046837]; OTUD4 (IntAct) [PMID 31046837]; OXA1L (IntAct) [PMID 31046837]; OXSR1 (IntAct) [PMID 31046837]; P4HB (IntAct/BioGRID) [PMID 31046837]; PA2G4 (BioGRID) [PMID 31046837]; PABPC1 (IntAct) [PMID 31046837]; PADI4 (IntAct/BioGRID) [PMID 24510904]; PAF1 (IntAct) [PMID 31046837]; PAFAH1B1 (IntAct) [PMID 31046837]; PAFAH1B2 (IntAct/BioGRID) [PMID 31046837]; PAFAH1B3 (IntAct) [PMID 31046837]; PAICS (IntAct) [PMID 31046837]; PAK1 (IntAct) [PMID 21454543]; PAK2 (IntAct) [PMID 31046837]; PAK6 (IntAct/BioGRID) [PMID 24510904, 24947832, 26375402]; PALS2 (IntAct) [PMID 31046837]; PAPSS1 (IntAct) [PMID 31046837]; PARK7 (IntAct/BioGRID) [PMID 31046837]; PARP1 (IntAct) [PMID 31046837].
LRRK2 interacts with PBDC1 (IntAct) [PMID 31046837]; PBK (IntAct) [PMID 31046837]; PCBP1 (IntAct) [PMID 31046837]; PCBP2 (IntAct/BioGRID) [PMID 31046837]; PCK2 (IntAct) [PMID 31046837]; PCMT1 (BioGRID) [PMID 31046837]; PCNA (IntAct) [PMID 24725412, 31046837]; PCNP (IntAct/BioGRID) [PMID 31046837]; PDCD4 (IntAct) [PMID 24947832]; PDCL (IntAct/BioGRID) [PMID 29513927]; PDE12 (IntAct) [PMID 31046837]; PDHA1 (IntAct) [PMID 31046837]; PDHB (IntAct) [PMID 31046837]; PDIA3 (IntAct/BioGRID) [PMID 31046837]; PDIA4 (IntAct/BioGRID) [PMID 31046837]; PDIA6 (IntAct) [PMID 31046837]; PDS5A (IntAct) [PMID 31046837]; PDXP (IntAct) [PMID 31046837]; PEBP1 (IntAct/BioGRID) [PMID 31046837]; PEPD (IntAct) [PMID 31046837]; PES1 (IntAct) [PMID 31046837]; PFKL (IntAct) [PMID 31046837]; PFKM (IntAct) [PMID 31046837]; PFKP (IntAct) [PMID 24725412, 31046837]; PFN1 (IntAct) [PMID 31046837].
LRRK2 interacts with PGAM1 (BioGRID) [PMID 31046837]; PGAM5 (IntAct) [PMID 31046837]; PGD (IntAct) [PMID 31046837]; PGK1 (IntAct) [PMID 31046837]; PGLS (IntAct) [PMID 31046837]; PGM1 (IntAct) [PMID 31046837]; PGM2 (IntAct) [PMID 31046837]; PGM3 (IntAct) [PMID 24725412]; PGP (IntAct) [PMID 31046837]; PHB1 (IntAct) [PMID 24725412, 31046837]; PHB2 (IntAct) [PMID 31046837]; PHF20L1 (IntAct/BioGRID) [PMID 29513927]; PHF6 (IntAct) [PMID 31046837]; PHGDH (IntAct) [PMID 31046837]; PHPT1 (BioGRID) [PMID 31046837]; PIGT (IntAct) [PMID 31046837]; PIK3CB (BioGRID) [PMID 25854701]; PIK3R1 (IntAct/BioGRID) [PMID 29513927]; PIN1 (BioGRID) [PMID 31046837]; PIP5K1A (IntAct) [PMID 31046837]; PISD (IntAct) [PMID 31046837]; PITPNB (IntAct/BioGRID) [PMID 31046837]; PITRM1 (IntAct) [PMID 31046837]; PKD1 (IntAct) [PMID 31046837]; PKM (IntAct) [PMID 24725412, 31046837].
LRRK2 interacts with PKN2 (IntAct) [PMID 31046837]; PKP1 (IntAct) [PMID 31046837]; PLCG1 (IntAct) [PMID 31046837]; PLEC (IntAct/BioGRID) [PMID 20876399, 31046837]; PLK1 (IntAct/BioGRID) [PMID 24510904]; PLOD1 (IntAct) [PMID 31046837]; PLP1 (IntAct) [PMID 24687852]; PLS1 (IntAct) [PMID 31046837]; PLS3 (IntAct/BioGRID) [PMID 31046837]; PML (IntAct) [PMID 23075850]; PMPCA (IntAct) [PMID 31046837]; PMPCB (IntAct) [PMID 31046837]; PMVK (IntAct) [PMID 31046837]; POF1B (IntAct) [PMID 31046837]; POFUT1 (IntAct) [PMID 31046837]; POLA1 (IntAct) [PMID 31046837]; POLD1 (IntAct) [PMID 24725412, 31046837]; POLD2 (IntAct) [PMID 31046837]; POLDIP3 (IntAct) [PMID 24947832]; POLE (IntAct) [PMID 24947832]; POLR1C (IntAct) [PMID 31046837]; POLR2B (IntAct) [PMID 31046837]; POLR2E (IntAct) [PMID 31046837]; POLR2H (IntAct) [PMID 31046837]; POLR2L (IntAct) [PMID 31046837].
LRRK2 interacts with POLR2M (IntAct/BioGRID) [PMID 29513927]; POLR3A (IntAct) [PMID 31046837]; POLRMT (IntAct) [PMID 31046837]; POP1 (IntAct/BioGRID) [PMID 31046837]; POU5F1 (IntAct/BioGRID) [PMID 29513927]; PPA1 (IntAct/BioGRID) [PMID 31046837]; PPA2 (IntAct/BioGRID) [PMID 31046837]; PPAN (IntAct) [PMID 31046837]; PPAT (IntAct) [PMID 31046837]; PPFIA1 (IntAct) [PMID 31046837]; PPIB (IntAct/BioGRID) [PMID 31046837]; PPIF (IntAct/BioGRID) [PMID 31046837]; PPIH (IntAct) [PMID 31046837]; PPIL1 (IntAct/BioGRID) [PMID 31046837]; PPIL4 (IntAct) [PMID 31046837]; PPM1H (IntAct) [PMID 31663853]; PPME1 (IntAct) [PMID 31046837]; PPP1CA (IntAct) [PMID 23937259]; PPP1CB (IntAct) [PMID 23937259]; PPP1CC (IntAct) [PMID 23937259]; PPP1R12A (BioGRID) [PMID 20876399]; PPP1R7 (IntAct) [PMID 31046837]; PPP1R8 (IntAct/BioGRID) [PMID 24510904, 31046837]; PPP2CA (BioGRID) [PMID 31046837]; PPP2R1A (IntAct/BioGRID) [PMID 21983832].
LRRK2 interacts with PPP2R2A (IntAct) [PMID 26894577, 31046837]; PPP4C (IntAct) [PMID 31046837]; PPP4R3A (IntAct) [PMID 24947832]; PPP6C (IntAct) [PMID 31046837]; PPP6R3 (IntAct) [PMID 31046837]; PRDX1 (IntAct/BioGRID) [PMID 31046837]; PRDX2 (IntAct/BioGRID) [PMID 31046837]; PRDX3 (IntAct/BioGRID) [PMID 21850687, 24459295, 31046837]; PRDX4 (IntAct/BioGRID) [PMID 31046837]; PRDX6 (IntAct) [PMID 31046837]; PREP (IntAct) [PMID 31046837]; PREPL (IntAct) [PMID 31046837]; PRKACA (IntAct) [PMID 24351927, 24464040]; PRKAR1A (IntAct) [PMID 31046837]; PRKAR2A (IntAct) [PMID 31046837]; PRKAR2B (IntAct) [PMID 31046837]; PRKCI (IntAct) [PMID 31046837]; PRKCZ (BioGRID) [PMID 20949042]; PRKDC (IntAct/BioGRID) [PMID 17400507, 19826009, 31046837]; PRKN (IntAct/BioGRID) [PMID 16352719, 35256949]; PRKRA (IntAct) [PMID 31046837]; PRMT1 (IntAct) [PMID 31046837]; PRMT5 (IntAct) [PMID 31046837]; PRPF19 (IntAct) [PMID 31046837]; PRPF31 (IntAct) [PMID 31046837].
LRRK2 interacts with PRPF40A (IntAct) [PMID 31046837]; PRPF6 (IntAct) [PMID 24725412, 31046837]; PRPF8 (IntAct) [PMID 31046837]; PRPS1 (IntAct) [PMID 31046837]; PRPS2 (IntAct) [PMID 31046837]; PRPSAP2 (IntAct) [PMID 24947832]; PRRC2C (IntAct/BioGRID) [PMID 31046837]; PRTFDC1 (IntAct) [PMID 31046837]; PSMA1 (IntAct/BioGRID) [PMID 31046837]; PSMA2 (IntAct) [PMID 31046837]; PSMA3 (IntAct/BioGRID) [PMID 31046837]; PSMA4 (IntAct) [PMID 31046837]; PSMA5 (IntAct) [PMID 31046837]; PSMA6 (IntAct/BioGRID) [PMID 31046837]; PSMA7 (IntAct/BioGRID) [PMID 31046837]; PSMB1 (IntAct/BioGRID) [PMID 31046837]; PSMB2 (IntAct/BioGRID) [PMID 31046837]; PSMB3 (IntAct/BioGRID) [PMID 31046837]; PSMB4 (IntAct) [PMID 31046837]; PSMB5 (IntAct/BioGRID) [PMID 31046837]; PSMB6 (IntAct/BioGRID) [PMID 31046837]; PSMC2 (IntAct) [PMID 31046837]; PSMC3 (IntAct) [PMID 31046837]; PSMC4 (IntAct) [PMID 31046837]; PSMC5 (IntAct) [PMID 31046837].
LRRK2 interacts with PSMC6 (IntAct) [PMID 24725412]; PSMD1 (IntAct) [PMID 31046837]; PSMD10 (IntAct) [PMID 31046837]; PSMD11 (IntAct/BioGRID) [PMID 21983832, 31046837]; PSMD12 (IntAct) [PMID 31046837]; PSMD14 (IntAct) [PMID 31046837]; PSMD2 (IntAct) [PMID 24725412, 31046837]; PSMD3 (IntAct) [PMID 31046837]; PSMD4 (IntAct/BioGRID) [PMID 31046837]; PSMD5 (IntAct) [PMID 24725412]; PSMD6 (IntAct/BioGRID) [PMID 24725412, 31046837]; PSMD8 (IntAct/BioGRID) [PMID 31046837]; PSME2 (IntAct) [PMID 31046837]; PSME3 (BioGRID) [PMID 31046837]; PSME3IP1 (IntAct/BioGRID) [PMID 29513927]; PSMF1 (IntAct) [PMID 31046837]; PSMG1 (IntAct) [PMID 24947832]; PSPC1 (IntAct) [PMID 31046837]; PTBP1 (IntAct) [PMID 31046837]; PTCD3 (IntAct) [PMID 24725412, 31046837]; PTGES3L-AARSD1 (IntAct) [PMID 31046837]; PTGS2 (IntAct) [PMID 24725412]; PTK2 (IntAct) [PMID 31046837]; PTP4A1 (IntAct/BioGRID) [PMID 31046837]; PTPN1 (IntAct) [PMID 31046837].